# NOTCH Signaling Deregulation in Cancer

Organism: Homo sapiens
Source: Enrichr library Elsevier Pathway Collection
Set type: genes taking part in a curated pathway
Resource: http://www.transgene.ru/disease-pathways/

Genes (29):
ADAM17 NOTCH4 JAG1 MAML1 ZEB1 HES1 NCOR2 CIRSR RBPJ SNAI1 SNAI2 DLL1 JAG2 CTBP1 NCSTN FBXW7 DLL3 APH1A CDKN1A MYC HEY1 TWIST1 HEY2 SNW1 HDAC1
NOTCH2 NOTCH3 NOTCH1 CCND1
